# 3 iron, 4 sulfur cluster binding

Organism: Macaca mulatta
Source: Gene Ontology annotations
Aspect: molecular function
Evidence codes: IBA biological aspect of ancestor; IEA electronic annotation

Binding to a 3 iron, 4 sulfur (3Fe-4S) cluster; this cluster consists of three iron atoms, with the inorganic sulfur atoms found between the irons and acting as bridging ligands. It is essentially a 4Fe-4S cluster with one iron missing.

Genes annotated directly (1):
- ACO1 (aconitase 1): enables, IBA; IEA

Identifier: GO:0051538
Synonyms: 3 Fe 4 S cluster binding; 3 iron, 4 sulphur cluster binding; 3Fe-4S cluster binding; iron-sulfur cluster 3Fe-4S binding; iron-sulphur cluster 3Fe-4S binding; triiron tetrasulfide cluster binding
Parent terms: is a iron-sulfur cluster binding
